Organism: Homo sapiens
Source: Enrichr library Rare Diseases AutoRIF Gene Lists
Set type: genes associated with a disease
Resource: https://amp.pharm.mssm.edu/geneshot/

Genes (101):
ABO, ACE, ADM, ALDH2, ANG, ANKK1, ARC, ASL, BAD, BDNF, BOLL, BPI, C2, C3, CAD, CAPS, CARS1, CAST, CDA, CHAD, CHRM2, CHRNA5, CIT, CLPS, CNR1,
COMT, CORT, CRHR1, CRP, DBH, DBT, DPF1, DRD2, DRD3, DRD4, DRD5, DST, EDA, EFS, ERAS, ESD, F2, FAS, FH, FRY, GABRA2, GAN, GDA, GLA, GSR,
GSS, HP, HPD, HTR1B, HTR2A, HTR2C, HTT, INS, KY, LAT, LPP, MAK, MAL, MALL, MAOA, MAOB, MARS1, MMD, MOK, MPG, MSC, NES, NPL, OXT, OXTR,
PDF, PIP, POLE, POMC, PRKN, PRL, PSAP, PSD, RAN, ROBO2, SCT, SHBG, SLC6A3, SLC6A4, SNAP25, STS, TAT, TF, TFAP2A, TFAP2B, TFAP2C, TRH, TRIO, UBC, VAX2,
VIP

Set: Antisocial personality disorder
